microRNA set: negative regulation of dendrite development (GO:2000171)
Species: Mus musculus
Database: miEAA, GO Annotations indirect mature

microRNAs (26):
mmu-miR-1192, mmu-miR-141-3p, mmu-miR-155-5p, mmu-miR-19b-3p, mmu-miR-200a-3p, mmu-miR-205-5p, mmu-miR-301b-3p, mmu-miR-30e-5p, mmu-miR-329-3p, mmu-miR-340-5p, mmu-miR-344-3p, mmu-miR-362-3p, mmu-miR-466f-3p, mmu-miR-466i-3p, mmu-miR-466m-3p, mmu-miR-466o-3p, mmu-miR-466q, mmu-miR-467f, mmu-miR-495-3p, mmu-miR-541-5p, mmu-miR-669c-3p, mmu-miR-669f-3p, mmu-miR-709, mmu-miR-7a-5p, mmu-miR-7b-5p,
mmu-miR-9-5p
